Set: Ewing-Like Sarcoma
Species: Homo sapiens
Database: Harmonizome dataset DisGeNET Gene-Disease Associations
Link: https://www.disgenet.org/browser/0/1/0/C4727985
Set type: disease
Association: gene-disease associations curated from genetic association studies
Measurement: genetic association by data aggregation from genome-wide association and other genetic association studies

Genes (10):
- APC (APC regulator of Wnt signaling pathway)
- BCOR (BCL6 corepressor)
- CASP1 (caspase 1)
- CCNB3 (cyclin B3)
- CES2 (carboxylesterase 2)
- CIC (capicua transcriptional repressor)
- DUX4 (double homeobox 4)
- EWSR1 (EWS RNA binding protein 1)
- FOXO4 (forkhead box O4)
- NFATC2 (nuclear factor of activated T cells 2)
